Relations of Homo sapiens SUN1 in curated interaction databases, through Pathway Commons

SUN1 interacts with ACKR2 (BioGRID) [PMID 33961781]; AKAP1 (BioGRID) [PMID 34079125]; APOO (BioGRID) [PMID 32877691]; ATP2A1 (BioGRID) [PMID 34079125]; B3GAT1 (BioGRID) [PMID 34079125]; BCAP31 (BioGRID) [PMID 34079125]; BSCL2 (BioGRID) [PMID 33961781]; C3orf52 (BioGRID) [PMID 33961781]; CA9 (BioGRID) [PMID 28692057]; CALR3 (BioGRID) [PMID 34079125]; CAPN6 (IntAct/BioGRID) [PMID 28514442, 33961781]; CDC42 (BioGRID) [PMID 31871319]; CIT (BioGRID) [PMID 31586073]; CLEC12A (BioGRID) [PMID 26186194]; CLEC12B (BioGRID) [PMID 33961781]; CLEC2B (BioGRID) [PMID 33961781]; CLEC4E (BioGRID) [PMID 34709727]; CMTM5 (BioGRID) [PMID 33961781]; CNTNAP3 (BioGRID) [PMID 33961781]; CRELD1 (BioGRID) [PMID 33961781]; CSGALNACT2 (IntAct/BioGRID) [PMID 28514442, 33961781]; CTDNEP1 (IntAct/BioGRID) [PMID 27880917]; CTSS (BioGRID) [PMID 34709727]; CYB5D2 (BioGRID) [PMID 33961781]; CYP2C9 (BioGRID) [PMID 34079125].
SUN1 interacts with DERL1 (BioGRID) [PMID 34079125]; DNAJB12 (BioGRID) [PMID 33957083]; DNAJB9 (BioGRID) [PMID 33961781]; DNAJC1 (BioGRID) [PMID 33957083]; DNAJC16 (BioGRID) [PMID 33957083]; DNAJC25 (BioGRID) [PMID 33957083]; DNAJC30 (BioGRID) [PMID 33957083]; DPEP1 (IntAct/BioGRID) [PMID 28514442, 33961781]; ECEL1 (BioGRID) [PMID 33961781]; EFTUD2 (BioGRID) [PMID 33961781]; ELOVL5 (BioGRID) [PMID 34079125]; EMD (IntAct/BioGRID) [PMID 24375709, 34079125]; ERGIC1 (BioGRID) [PMID 34079125]; ERGIC2 (BioGRID) [PMID 34079125]; FANCD2 (BioGRID) [PMID 31180492]; FBXO2 (BioGRID) [PMID 33961781]; FBXO28 (IntAct/BioGRID) [PMID 28514442, 33961781]; FBXO6 (BioGRID) [PMID 22268729]; FKBP8 (BioGRID) [PMID 32877691]; G3BP1 (BioGRID) [PMID 26777405]; GJA1 (BioGRID) [PMID 34079125]; GJD3 (BioGRID) [PMID 34079125]; GP9 (BioGRID) [PMID 33961781]; GPR182 (BioGRID) [PMID 33961781]; GXYLT1 (BioGRID) [PMID 33961781].
SUN1 interacts with HERC5 (BioGRID) [PMID 34147029]; HLA-G (BioGRID) [PMID 33961781]; HSD17B11 (BioGRID) [PMID 34079125]; HSD3B7 (BioGRID) [PMID 34079125]; HSP90B1 (IntAct/BioGRID) [PMID 30021884]; HSPB8 (BioGRID) [PMID 33961781]; HTR3A (BioGRID) [PMID 33961781]; HTR3C (BioGRID) [PMID 26186194]; IFI16 (BioGRID) [PMID 25693804]; KASH5 (IntAct) [PMID 33393904]; KCNS3 (IntAct/BioGRID) [PMID 28514442, 33961781]; KIF14 (BioGRID) [PMID 31586073]; KLC3 (BioGRID) [PMID 33961781]; KLK15 (BioGRID) [PMID 33961781]; LAMP2 (BioGRID) [PMID 34079125]; LAMP3 (BioGRID) [PMID 34079125]; LMAN1 (BioGRID) [PMID 34079125]; LMBR1L (BioGRID) [PMID 31073040]; LMNA (IntAct/BioGRID) [PMID 24375709, 30419336, 32344865, 33961781, 34079125]; LMNB1 (BioGRID) [PMID 34079125]; LNPK (BioGRID) [PMID 34079125]; LRP3 (BioGRID) [PMID 33961781]; LRRC59 (BioGRID) [PMID 34079125]; LRRTM1 (IntAct/BioGRID) [PMID 28514442, 33961781]; MARCHF5 (BioGRID) [PMID 32877691].
SUN1 interacts with MARCKS (BioGRID) [PMID 34079125]; MDFI (BioGRID) [PMID 33961781]; MKRN2 (BioGRID) [PMID 32460013]; MPPE1 (IntAct/BioGRID) [PMID 28514442, 33961781]; MYC (BioGRID) [PMID 36424410]; NCR3 (BioGRID) [PMID 33961781]; NRM (BioGRID) [PMID 33961781]; NUP155 (BioGRID) [PMID 34079125]; OBSL1 (BioGRID) [PMID 24711643]; OTULINL (BioGRID) [PMID 31056421]; PALD1 (BioGRID) [PMID 33961781]; PCDHB3 (BioGRID) [PMID 33961781]; PDE3A (BioGRID) [PMID 33961781]; PDE6D (BioGRID) [PMID 33961781]; PDIA4 (BioGRID) [PMID 34079125]; PEX3 (BioGRID) [PMID 34079125]; PIGH (BioGRID) [PMID 33961781]; PRC1 (BioGRID) [PMID 31586073]; PRKN (BioGRID) [PMID 35509820]; PTPN1 (BioGRID) [PMID 32877691]; PXMP2 (BioGRID) [PMID 34079125]; RAB11A (BioGRID) [PMID 34079125]; RAB35 (BioGRID) [PMID 34079125]; RAB4A (BioGRID) [PMID 34079125]; RAB5C (BioGRID) [PMID 34079125].
SUN1 interacts with RAB7A (BioGRID) [PMID 34432599]; RAB9A (BioGRID) [PMID 34079125]; RAC1 (BioGRID) [PMID 31871319]; RAC2 (BioGRID) [PMID 31871319]; RAC3 (BioGRID) [PMID 31871319]; REEP5 (BioGRID) [PMID 34079125]; RHOA (BioGRID) [PMID 31871319]; RHOB (BioGRID) [PMID 31871319]; RHOC (BioGRID) [PMID 31871319]; RHOD (BioGRID) [PMID 31871319]; RHOF (BioGRID) [PMID 31871319]; RHOG (BioGRID) [PMID 31871319]; RHOH (BioGRID) [PMID 31871319]; RHOJ (BioGRID) [PMID 31871319]; RHOT2 (BioGRID) [PMID 32877691]; RND2 (BioGRID) [PMID 31871319]; RNF4 (BioGRID) [PMID 29180619]; RPN1 (BioGRID) [PMID 34079125]; RPN2 (BioGRID) [PMID 34079125]; SCARA3 (IntAct/BioGRID) [PMID 26186194, 28514442, 33961781]; SDF2L1 (BioGRID) [PMID 33961781]; SEC61B (BioGRID) [PMID 34079125]; SEC62 (BioGRID) [PMID 34079125]; SEC63 (BioGRID) [PMID 33957083]; SFTPC (BioGRID) [PMID 33961781].
SUN1 interacts with SLC25A46 (BioGRID) [PMID 32877691]; SSR1 (BioGRID) [PMID 34079125]; ST7 (BioGRID) [PMID 29395067]; ST8SIA5 (BioGRID) [PMID 33961781]; SYNE1 (IntAct/BioGRID) [PMID 22632968, 33393904]; SYNE2 (IntAct/BioGRID) [PMID 22632968]; SYNE3 (BioGRID) [PMID 34079125]; SYNE4 (IntAct) [PMID 33393904]; TAS1R3 (BioGRID) [PMID 33961781]; TCTN3 (IntAct/BioGRID) [PMID 26638075]; TEX264 (BioGRID) [PMID 26186194]; TGOLN2 (BioGRID) [PMID 35696571]; TIPARP (BioGRID) [PMID 35439318]; TMEM106A (BioGRID) [PMID 33961781]; TMEM216 (IntAct/BioGRID) [PMID 26638075]; TMEM258 (IntAct) [PMID 28716842]; TMEM9B (BioGRID) [PMID 33961781]; TMPO (BioGRID) [PMID 34079125]; TMPRSS13 (BioGRID) [PMID 33961781]; TMT1A (BioGRID) [PMID 34079125]; TNFSF18 (BioGRID) [PMID 33961781]; TRIM25 (BioGRID) [PMID 29117863]; TRIM67 (BioGRID) [PMID 36215168]; TRIP6 (IntAct/BioGRID) [PMID 26186194, 28514442, 33961781]; TSNAX (HPRD) [PMID 12036294].
SUN1 interacts with TSPAN15 (BioGRID) [PMID 33961781]; TYW5 (IntAct/BioGRID) [PMID 26186194, 28514442, 33961781]; VAPA (BioGRID) [PMID 34079125]; ZACN (IntAct/BioGRID) [PMID 26186194, 28514442, 33961781]; ZNF507 (IntAct/BioGRID) [PMID 26186194, 28514442, 33961781]; ZNRF4 (IntAct/BioGRID) [PMID 28514442, 33961781].
SUN1 is affected by zinc(2+) (IntAct) [PMID 14681455, 22632968, 33058875, 33393904].
SUN1 is in a complex with KASH5 (IntAct) [PMID 14681455, 33393904]; SYNE1 (IntAct) [PMID 14681455, 22632968, 33393904]; SYNE2 (IntAct) [PMID 14681455, 22632968, 33393904]; SYNE3 (IntAct) [PMID 14681455, 22632968, 33058875, 33393904]; SYNE4 (IntAct) [PMID 14681455, 22632968, 33058875, 33393904].